Organism: Mus musculus (genes given as human orthologs)
Source: Harmonizome dataset MPO Gene-Phenotype Associations
Set type: phenotype
Association: gene-phenotype associations from phenotyping studies of knockout mice
Measurement: association by various assays depending on phenotype

Genes (410):
ADCY9, AICDA, AKAP13, AMPD3, APOBEC3B, APOE, ARHGEF1, ARID3A, ASH1L, ATF3, ATM, ATP11C, AVPR1A, B2M, B3GNT5, BACH2, BANK1, BATF, BBS4, BBX, BCL10, BCL2L11, BCL3, BCL6, BHLHE40,
BIRC3, BLM, BLNK, BMAL1, BMF, BST1, BTK, BTLA, C1QBP, C1QTNF3, C3AR1, CABIN1, CACNB4, CARD11, CCDC171, CCL13, CCR1, CCR10, CCR2, CCR4, CCR5, CCR6, CCR7, CD180, CD19,
CD1D, CD22, CD274, CD28, CD36, CD37, CD4, CD40, CD40LG, CD69, CD72, CD74, CD79A, CD79B, CD80, CD81, CD83, CD84, CD86, CDH17, CDKN1A, CEBPB, CH25H, CHD7, CHI3L1,
CHRNA4, CHRNA7, CHRNB2, CIITA, CLEC4D, CLEC4E, CLK1, COMMD3-BMI1, CR2, CRLF2, CTSE, CTSS, CXCL10, CXCL9, CXCR2, CXCR4, CYLD, CYP7B1, DAPP1, DBNL, DEF6, DHRS4, DKK3, DLK1, DLL1,
DOCK2, DOCK8, DOK1, DSG3, DSG4, DUSP4, EBF1, ECM1, EFS, ESR1, F2RL1, FAS, FASLG, FCER1G, FCER2, FCGR1A, FCGR2B, FCGRT, FCMR, FCRLA, FCRLB, FKBP11, FLG, FLI1, FLT3LG,
FNIP1, FOXN1, FOXP3, FPR2, FUS, FYN, GABPB2, GADD45A, GALNT1, GAP43, GAPT, GCNT3, GIMAP1-GIMAP5, GNAI2, GON4L, GPR132, H2AX, HAX1, HDAC6, HEXB, HLA-DOA, HLA-DQB1, HMGN5, HOXC4, HR,
HRH1, HRH4, HSD17B11, ICOS, ICOSLG, ID3, IFITM1, IFNAR1, IFNAR2, IFNG, IFNGR1, IFT38, IGHD, IGHG1, IGHM, IGKC, IGLL1, IKZF1, IKZF3, IL10, IL10RA, IL13, IL13RA1, IL13RA2, IL15,
IL17A, IL17F, IL17RB, IL1R1, IL2, IL21, IL21R, IL23A, IL25, IL2RA, IL2RB, IL2RG, IL31RA, IL33, IL33R, IL4, IL4R, IL5, IL5RA, IL6, IL6ST, INCA1, INPP5D, IRF1, IRF2,
IRF4, IRF8, ITFG2, ITGB2, ITGB3, ITK, ITPKB, JAK1, JAK3, JCHAIN, KDM8, LAIR1, LAMA2, LAT, LAX1, LCK, LCP2, LGALS3, LIG4, LILRB4, LPAR2, LTA, LTB, LTB4R, LTBR,
LY86, LYN, MADCAM1, MALT1, MAN2A1, MAP3K14, MAP3K8, MAP4K3, MAP4K5, MARK2, MAVS, MIR150, MIR155, MMP9, MSH2, MTA3, MTOR, MYBL1, MYD88, MYO6, MYSM1, NEDD4, NFAT5, NFATC1, NFATC2,
NFE2L2, NFIL3, NFKB1, NFKB2, NFKBIA, NFKBID, NFKBIE, NFKBIZ, NHEJ1, NIPAL3, NLRP10, NLRP6, NOD2, NOS2, NPY1R, NUP98, OTUD7B, PARP14, PAX5, PDCD1, PDCD1LG2, PIGR, PIK3AP1, PIK3C2A, PIK3CD,
PIK3CG, PITX3, PKN1, PLA2G10, PLCG2, PLCL2, POLB, POLQ, POMT1, POU2AF1, POU2F2, PPARG, PPIA, PRAP1, PRKAB1, PRKCB, PRKCD, PRKD2, PRKDC, PRMT8, PRPSAP2, PSTPIP2, PTGDR2, PTGS2, PTPN22,
PTPN6, PTPRC, PTTG1, PVR, PYCARD, RABGEF1, RAG1, RAG2, RASGRP1, RASGRP3, RASSF5, RC3H1, RCAN1, REG3G, REL, RELA, RELB, RETNLB, RFTN1, RFX5, RGS1, RGS13, RHOG, RIF1, RIOX2,
RIPK2, RNF128, RNF168, RNF8, RO60, RORA, RSAD2, RUNX3, RUVBL2, SAMSN1, SASH3, SCARF1, SDC1, SELP, SEMA4B, SEMA4D, SFN, SH2B2, SH2D1A, SH2D3C, SH3BP2, SHARPIN, SIAE, SIGLEC1, SIGLEC10,
SIRT1, SKAP2, SNX5, SPI1, SPIB, SPNS2, SPPL2A, SPTA1, STAT1, STAT6, SWAP70, SYK, SYTL1, TANK, TBC1D10C, TBK1, TBX21, TCIRG1, TICAM1, TIMD4, TIPE2, TIRAP, TLR1, TLR2, TLR7,
TLR8, TMEM79, TNF, TNFRSF11B, TNFRSF13B, TNFRSF13C, TNFRSF1A, TNFRSF21, TNFRSF9, TNFSF10, TNFSF13, TNFSF13B, TNFSF15, TNIP1, TRADD, TRAF3IP2, TRAF5, TREX1, TRIP10, TSLP, TYK2, TYROBP, UNC93B1, UNG, UXS1,
VAV1, VAV2, VIPR2, WAS, WIPF1, XRCC6, ZAP70, ZC3H12A, ZEB1, ZNF318

Gene set: abnormal immunoglobulin level
An abnormal deviation from normal levels of immunoglobulins in blood. (Human Phenotype Ontology, HP_0010701)
Link: http://www.informatics.jax.org/searches/Phat.cgi?id=MP:0002490
